Organism: Homo sapiens
Source: Alliance of Genome Resources disease annotations
Evidence codes: IAGP association of genotype and phenotype; IEA electronic annotation

Associated genes (1):
- AVPR2 (arginine vasopressin receptor 2): implicated, IAGP | implicated via orthology, IEA based on Avpr2 (Mmu)

Disease: X-linked nephrogenic diabetes insipidus
A nephrogenic diabetes insipidus that is characterized by the inability of the renal collecting ducts to absorb water in response to antidiuretic hormone and that has material basis in a mutation in the gene encoding the vasopressin V2 receptor (AVPR2) on chromosome Xq28.
Identifier: DOID:0081060
Synonyms: NDI1; Nephrogenic Diabetes Insipidus 1; nephrogenic diabetes insipidus type 1; nephrogenic diabetes insipidus, type I; X-linked nephrogenic diabetes insipidus 1; XNDI
Parent terms: is a X-linked recessive disease; is a nephrogenic diabetes insipidus
